Cell line expression cluster 53: Squamous epithelial cells - Keratinization
Homo sapiens, Human Protein Atlas

Genes (967):
MT-ND6 NIPAL1 ARRDC4 PGBDF AMTN HSD17B3 SH3YL1 SAA2-SAA4 SAT1 ENC1 CRYBG2 S100A7 ARHGEF4 PWWP2B TNFRSF10A ALS2CL LBX2 AIG1 GRAMD2A NTSR1 SACK1C OR6C70 FAM25C GSTP1 COL4A6
S100A8 EZR FABP5 GDPD2 SOWAHB MYO5C LSR EFHD2 RARG FAM3C CTNNBIP1 FOXN1 PLBD1 CSN3 MARK1 ARHGAP27 AP1M2 WNT6 RNF227 TREM2 TBC1D26 PRSS16 MUC1 KCTD1 MCIDAS
PTPRU IL38 ABCC5 MAML2 CST6 DUSP11 S100A2 UPP1 CHST4 HEPHL1 DSC3 ATP1B3 KRT19 GARIN2 RHOD SPRR5 TMC7 ARL14 JMJD7 SYT16 MAPK13 TNFRSF10B FSTL4 MT-CYB FLNB
TMEM238 CDHR2 EFNB2 DUSP7 FHIP1A GADD45A SLC60A1 OVCH2 TUFT1 FOXL2 EQTN ADGRF1 SPINT4 CYP1A1 LTBR ICAM1 CCL21 TSPAN6 DEFB103B ESRP1 SMCP SERPINB5 CDH1 KRTAP20-3 LRRC8A
PRRG4 MBOAT2 LCE1B RAP2B EPS8L2 DEFB4A USP17L23 VSIG8 NPBWR2 SESN3 CIMAP1C KDF1 GALNT18 CEACAM6 MAPKBP1 SH2D3A BICDL2 MSMO1 ODF1 SACK1F CYP2F1 XDH UPK1A AREG ATP13A4
SLC7A7 C1QTNF6 CTNND1 DSP HSFY1 KRT16 S100A12 HORMAD1 UNC13D CRYBB3 GARIN4 CBLC GRHL2 SPINT1 TGM2 TJP2 NR1D1 PDLIM1 ANKUB1 KRT1 OTOP3 DSG3 KHDC1L GSTA4 FAM181B
CNFN C4BPB ZBTB7C ZC3H12A RGP1 TCIRG1 S100A10 CNKSR1 TCHH UPK1B HES2 CARD10 ERP27 ARHGAP26 EPAS1 JPH2 IL1B CAPN1 NT5DC4 EHBP1L1 MMP13 TENT5B KRT4 SCEL PPP4R4
LIPK OTUD1 EPHX3 ARSI MOB3C PAQR7 FGD6 CXCL14 CXCL3 TLN1 PLEKHA6 NHSL3 ITGB4 FETUB PINK1 NSUN7 CD200R1L TGM1 STAP2 MT-ND4L CAST CLDN8 BICD2 CDC42BPG TMEM125
KPLCE MAL2 RPL3L MACC1 FOXE1 PI3 CAGE1 NECTIN4 COL17A1 TNS4 ALPP CCN6 PPL CTDSPL SNCG OLR1 PITPNM3 CCDC87 CGB7 EPHA2 SPRR2E KRTAP4-6 BNIPL HSPA2 SCGB1A1
TNK2 SCPEP1 IL20RA TP53AIP1 COXFA4L3 NT5C2 DPPA5 BAG3 CCDC17 FAM25G LCE6A TMC5 ABCG2 ELMO3 AJUBA IRX4 PRDM11 ANXA11 PRSS8 CCL20 TBC1D2 CPAMD8 GRHL3 ZDHHC3 ADRB2
SPZ1 MET LAMA3 PPP1R14C IDS GNE ACOXL DSE TTC9 GCNT2 IQANK1 FAM237B MT-ND2 HS3ST1 MST1R PLA2G2F TMPRSS11A SLC44A2 LCE1C TMIGD1 RBMS2 SRC PRB2 ACOT11 WFDC3
RNF39 ARHGAP8 EXOC6B CPD SAA2 SDC4 KLK14 NMUR2 H1-0 TIGD2 TEF DPRX ENSG00000280778 HOXB1 BTG4 MT-CO3 PLEKHG3 NXN STK39 ATP2C2 C10orf67 TACSTD2 MIB2 ITPRID2 MUC22
NEDD8-MDP1 TCF7L2 MMP9 MALL OTUB2 VSIR PARD6G INSIG2 BTBD16 RND1 TINCR SLC7A5 MEAK7 UBAP1 PLAAT4 MAST4 IL36G DEFB112 CLDN17 SPRR1B GPRC5A FOS CXCL5 SOX15 OR1L8
ALOX12B PRR20G CST5 RHBDL2 GSDMC ANKK1 GLTP TMEM8B NEDD9 LTO1 MPP7 IL20RB HAS3 SLC39A2 KRT9 CDC42EP3 SMAD3 OR4D6 NEU2 HSF2BP C15orf62 DSG2 LRRC20 TSBP1 MPZL3
ENSG00000266202 PLA2G4E KRT31 AOPEP SLC10A6 RIN2 SLC6A11 B3GALT4 ACKR2 TPBG ASAP2 ZNF488 ULBP2 TP63 PTHLH CALHM3 HRAS IVL CGN TTLL11 MT-CO2 ODAPH TOR4A RNF223 ERRFI1
INPP4B ADH7 WNT7B BAK1 OR2A7 TSPAN15 C1orf116 ATOSB SDR9C7 LAD1 OVOL2 TRIM31 RNF225 TPCN1 KLHL10 SPTLC2 RASSF9 KRT13 STYK1 RAB25 MYH14 CCDC107 B4GALNT3 PPP2R3A RAET1E
PRAG1 MUC21 SLC15A1 CASP14 WFDC10B SPRR3 IL36RN NTF4 IL23A PPARG SLC3A2 JUP LY6K KRT76 ENSG00000271810 SLC16A5 TMEM51 ANO6 PTPRK EDAR ALDH1A3 PLCH2 CDA HACD2 DDR1
TBC1D3G PHLDB3 CTAGE4 TIPARP TAB3 NIPAL4 TPRA1 C19orf84 EXPH5 PSORS1C1 BLCAP DEFB4B SPTBN1 RNASE7 IRF6 BSPRY XAGE3 CCDC68 FAM25A C1QTNF12 UPK2 SOD2 PKP2 EPB41L1 OR5M11
TRIM29 SPRR2G SLC29A3 LITAFD GJB6 THBD CFB AMDHD1 MOB3B LYPD2 ACP6 TESK1 S100A3 KLK8 OBSL1 FAM110C SMCO2 EGFR VXN PRMT8 ALOXE3 GBP6 RARRES1 SLURP1 PFN3
SLC1A6 SMAGP LIPH CXCL6 SLC6A14 CTSH RNF103 DNAH5 CAPNS2 KCNJ15 HSD3B1 CSTA CALML3 C19orf33 DUOXA1 MT-CO1 CLTA MVP PRSS27 KRT36 MUC4 CD300E PSORS1C2 METTL27 CAV2
ARHGEF37 ERO1A CALB2 CERS3 GPR87 TMPRSS7 DNTTIP1 ZNF750 KCNK7 JAG1 ESRP2 SYT15 ANXA8L1 SERPINB13 CBY2 TMBIM1 CYB5R1 AC213203.1 FGFBP1 PTGS2 DUOX2 PGLYRP3 HBEGF FRRS1 KRT6A
RHCG LCE7A ZNF185 GJB2 KRT6C OR1B1 VGLL1 AMY1C ASPRV1 PLEKHA7 GAST IL37 PLCD3 KLK9 LCE1A PKP3 PRDM9 CFAP251 KRTCAP3 PERP SYT8 SFN UNC93B1 PTGES KIF13A
MKRN2OS MSANTD5 PHLDB2 DLK2 ANXA3 KLHL5 DOCK5 ADAMTSL4 ATP6V1B1 LONRF3 ABO OR6C2 PNLIPRP3 SLC1A3 CLDN4 A2ML1 TMEM79 FERMT1 KRT75 LAMB4 SSH3 IL36R KLK7 S100A9 KRT15
OCIAD2 INAVA STX19 PSCA SACK1A WFDC13 FAT2 MPRIP LY6G6C PLAAT3 HCAR1 CDS1 NKX1-2 RIPK4 BPGM C1orf74 GCNT4 SLC31A2 GALNT12 ACSF2 ERMP1 GJB3 RHOF OSMR MT-ATP8
SFTPA1 TMPRSS4 NKX2-1 HPSE AHNAK2 CLMB CCDC9B KRT80 CRNN AQP6 RNF141 DGKH CLIC3 NGEF EPHX4 LPCAT4 RNF152 CDC50B BNC1 CHIA MBOAT7 SLC2A9 SBSN LYPD3 KCNQ3
SRGAP3 AQP3 DTX4 ENSG00000258691 CXCL1 MYZAP AMOTL1 C3 S1PR5 KRT18 CYP1A2 PLXNA1 PRKCZ ACER2 CDCP1 PAK6 SHB PCDH1 AKTIP TEAD3 PLAU TMPRSS12 KRT17 OVOL1 PPP1R13L
CAPN6 TRIM6-TRIM34 JDP2 SDR42E1 SLK RXRA CLCA2 OR10H1 PRSS22 TBC1D3F ST3GAL1 LY6D TNFSF13 PACSIN3 SLC9A1 MXD1 ST14 KRT23 CRCT1 BCL2L1 TMEM156 LDLR KRTAP21-2 MT-ND5 CYSRT1
RAET1L WFDC12 JAG2 ACP7 SLC52A1 LCE3A SLC26A9 APOBEC3A NKPD1 MT-ATP6 LGALS7 S100A4 CLDN7 KLF5 TM4SF1 SFTA2 BTC SPINK6 ARTN EFNA1 GKN1 ITPKC SLFN5 TNFAIP2 CXCL16
RASSF7 ITGB6 USH1G EREG CREB3 PROSER2 MPZL2 PLK3 LCN2 NFE2L3 CDH3 LGALS7B EPPK1 TOM1L2 CXCL8 HOPX CNGA1 PROM2 DUSP5 WNT9A RDH16 F3 PRRG2 AMY1B WFDC5
LCE3D CLTB TCHHL1 IL6 PIP4K2C SLC44A3 PIK3C2B KRT77 CLDN12 ASPG LDAF1 PDXK PLA2R1 FZD6 CLCA4 ENTPD3 OR5D13 ANO1 ITPRIPL2 TJP1 UGT1A10 SLC37A2 WNT10A SPRR2D PTGFRN
HLA-G CCL27 CST2 DRD1 GCOM1 SFTPA2 HOOK2 KRTAP3-3 FBXO47 IGFL1 DTX2 TMEM87B KRT84 AGTRAP KRT8 ATG16L1 B3GALT5 KLF8 AP1S3 PATJ KLK5 SERINC2 SKAP2 CAMK2G TMEM40
TMEM53 OR11H7 PSG8 MT-ND1 GJA5 LRIG3 TMEM265 ZSCAN5C PGLYRP4 PPARD TNFRSF21 PRKCG MARVELD2 SH3BP1 REN CIMIP2B EFNB1 ABHD2 NRK TMPRSS11E AADACL3 SACK1B ITGA6 IL1A SLURP2
CYP8B1 PTPRF MYOF CRB3 NECTIN1 MT-ND3 SMPDL3B GSDME ARHGEF35 STN1 CDKN2B ENSG00000289700 LGALS2 SLC22A31 KRT6B ALDH1L1 SACK1H SLC35G3 APLP2 C3orf52 KCTD14 HNRNPCL2 MT1A F11R DAB2IP
CD55 KCNS3 DHDH LRRC1 KLK6 ZNF311 A4GALT KIF13B NPC2 ITGA2 SAA1 GJB4 DEFB123 CNOT12 JMJD7-PLA2G4B TNIP1 ID1 SFR1 PRR5-ARHGAP8 SSX4 ENSG00000285446 NETO2 COL4A5 CORO2A CXCL11
LAMB3 KRT7 OR5B12 LHX5 GBA2 PRR23D1 MAP3K9 SNX31 PDLIM4 TMPRSS13 SPRR1A S100A11 KRTDAP LCE1F PLCB3 RHBDF2 HCAR3 KRT5 N4BP1 GJB5 ADAM8 USP31 B4GALT4 PLEKHF1 FAM228A
FOXL1 SPRR2A KRT14 TMPRSS11B SPRR2B MARCOL EPHA1 RHOBTB3 DEFB103A LTBP3 HCAR2 TYMP LCE3C TBPL2 ZNF165 TMOD3 ENSG00000290317 NET1 SULF2 MBOAT1 NPBWR1 XAGE2 GALNT3 SH3RF2 ARHGAP23
PLEKHN1 MROH6 SPRR4 IRAK2 OR1P1 RNF222 DHRS1 LAMC2 TNNT3 S100A7A CXCL17 LYLDT1 TSLP EVPL VSTM2L MMP28 SPATS2L PKD1L2 KRTAP3-1 FOLR3 DSC2 ELF3 RAB19 TINAGL1 ENSG00000285130
MARVELD3 ADGRF4 NOTCH4 C22orf23 CXorf58 KLK10 HOXC13 LGALS9B NR2F2 ZNF114 ARHGAP12 SLC8B1 RPTN AMOTL2 CXCL2 TXNDC8 CCDC120 MICALL1 IL1RN UGT1A8 LCE2D CFAP144 DEFB110 WNT3A MT-ND4
CAB39 LCE3E DHRS9 FABP9 OR5H14 SOX9 RNASE10 DNAH2 SMIM5 FAM90A27P DUOX1 IER3 GPD2 GIPC1 RAET1G ANXA8 KPNA7
